Organism: Sus scrofa
Source: Gene Ontology annotations
Aspect: biological process
Evidence codes: IBA biological aspect of ancestor

Genes annotated directly (2):
- CDC20 (cell division cycle 20): involved in, IBA
- CDC20B (cell division cycle 20B): involved in, IBA

GO term: positive regulation of anaphase-promoting complex-dependent catabolic process
Any process that activates or increases the frequency, rate or extent of anaphase-promoting complex-dependent catabolic process.
Identifier: GO:1905786
Parent terms: is a positive regulation of proteasomal ubiquitin-dependent protein catabolic process; is a regulation of anaphase-promoting complex-dependent catabolic process
Regulates: positively regulates anaphase-promoting complex-dependent catabolic process
